Organism: Homo sapiens
Source: Harmonizome dataset ChEA Transcription Factor Binding Site Profiles (part 1 of 2)
Set type: transcription factor binding site profile
Association: gene-transcription factor binding site profile associations from low-throughput or high-throughput transcription factor functional studies
Measurement: association by data aggregation

Genes (3720):
KCNU1, CYSLTR1, CDK19, CAMK2D, PPCS, LCORL, LRP4, KLHL21, SYNRG, CLECL1, KDM1A, NT5C1A, CRACDL, ZMAT4, MET, FAM199X, VPS41, FBXO10, IGFN1, LINC02902, FOXG1, LLGL2, THOC1, PYY, CDC25A,
FGF18, SNRPE, ECT2, RAB19, HIPK2, RPSA2, ATXN2, FIGN, MRAP, COL1A2, UNC13C, TCAIM, TAS2R1, ESR2, DLGAP2, RTTN, TLX1, EFCAB11, PTPRR, GNA13, CRMA, TMEM154, BLOC1S6, ABHD17B, ADH6,
CECR2, MRPS16, C16orf54, ZNF365, HBEGF, FAM131B, NASP, SCHIP1, TEAD1, ZFYVE28, CEP72, RNF135, GRM6, AUH, LTV1, SNW1, NFIL3, SLCO1B7, CPXM2, IRF1, MGAT5B, COL24A1, RCAN2, ARID2, PDE4B,
HTR1D, ECM2, STARD13, MAPK8, PPP1R9A, RPS21, PRKN, SLC25A27, PDE1A, OR52N2, EPN2, LOC90246, OPA1, OPHN1, SMARCA2, RPRD1B, ZBTB43, POLR2J4, RAI1, RAB31, TAPBPL, INAVA, RABL2A, DAAM1, FRS3,
PRG1, DSC2, GPBP1, PADI1, SOHLH2, TSHZ2, FRG1BP, PCDH15, PDCL2, LIMCH1, KCNQ4, MAP2, MCCC2, PODXL, ZCWPW2, LRRC7, CHL1, GAD1, PRMT2, KIF21A, DSC1, MAP3K21, PPP2R5A, RNF38, TMEM17,
BIVM, TMEM138, ARHGAP25, FAM178B, PTPRG, ATXN3, SFPQ, NF1, ATP6V0B, ARHGEF18, TMEM105, APOB, CDH9, AFF3, FANCG, MSTN, ZNF716, FLRT2, COPG1, OR4C12, DACT1, ACER2, SPAG17, ZNF296, LRP8,
WWTR1, SERPINI2, SPRY2, RBP4, GLRA3, URI1, CR1, MRPS33, ROR1, FRMD4A, INO80C, DPP6, MPP7, KCNE1, DRAM2, FBXL7, SNAP23, AKR1D1, PTPN14, MAN1A1, CPEB1, CIBAR1, SCAPER, MSL2, DPYD,
RBM46, NELL2, CFAP70, IHO1, GVINP1, NARS2, PRF1, TRIM27, MEGF9, KLHL2, IQCB1, RAB40B, AP5M1, PDGFD, MAP3K1, IGF1, CARF, ZDHHC14, RRP15, SDK2, LARGE1, SRP14P1, POLN, FN3K, ARHGAP17,
CALN1, DUSP10, EPHA5, MYH11, FREM1, CCSER2, AFG1L, CCDC198, PFKFB4, DDO, ABHD13, ARID4A, ZFAND5, GBE1, SPINK8, PACSIN2, CAV3, WWC2, MB21D2, KCNH1, COBLL1, KANSL2, ALDH1A1, TAF6L, SPSB1,
RBBP8, TBC1D22A, NGF, KIAA1755, TUBB3, SIPA1L1, GHR, EVC2, RAB38, ACMSD, PRELID3B, CCDC172, RBMS1, NNT, ANKRD30BP2, DLG1, DCTN6, EPHA6, COMMD7, ITGAE, CEP128, RPGRIP1L, MCF2L2, PARP8, RBMS3,
GPI, CUL2, PRKAR1B, TTC23, MRPS17, IL17RD, MED12L, EPHA2, MCC, ARFGAP1, ETV6, RP9, WBP1, SCG3, ANO3, FHL5, RPH3AL, SCTR, SGMS1, ROBO1, ST8SIA5, SGK2, WDR33, CPNE4, RAPGEF2,
PRXL2C, SYK, SORCS3, SYPL1, ATRNL1, TFB1M, FLJ36000, MTUS2, FAM193A, OR7E156P, IL16, PELI2, CUEDC1, GLT8D1, AARS1, SPTY2D1, KNG1, EGR3, PRKAG2, ZNF793, DGKE, SRRM4, WASHC1, TNKS, SLIT3,
CASP8, TTBK2, TMPRSS11A, ASIC5, FANCC, EFNA5, DIP2A, NIPAL3, PSAT1, PHKG1, TP53INP1, DPYS, SSPN, SDC3, DUSP16, NBEAL1, BBS2, TCF7L1, DGCR6, KDM4C, RBM43, SRM, MITF, TTYH3, RASGRF2,
MED8, SNX1, EXOC6, RP9P, MYO5C, OR1B1, ABCB5, AKT3, PARM1, HLA-DMB, SLC1A7, SNTN, WASHC2A, ERBB4, SEC61A1, SCFD2, CUL4A, POMGNT2, ANKRD40, OSTCP1, PAN2, YPEL2, ZNF347, DDAH1, ASAH2B,
PLXNA2, ZC3H8, RAD51, TRA2B, LRRC1, SNAP25, SLC41A1, EXT2, FBXO25, MGC15885, SHMT1, FAM149A, INPP4B, KLF13, SLC37A3, OSBPL3, SLC1A6, NFASC, LOC642846, LIPC, RRM2, LHFPL3, TMEM156, RPS6KA3, PGM1,
HFM1, ACSBG2, ZFP64, ARNT2, ZBTB7C, HEATR4, INTS1, FGD5, CD9, RESP18, ALDH1L2, SIGLEC14, CSPP1, BET1, MED13, C14orf132, CLIP2, RPL39L, PLCG2, YTHDF1, ST6GALNAC3, GPR158, AP2S1, GAN, PRR11,
ZNRF2, ZFP90, MICAL1, TBC1D17, HDGFL1, GRM4, DOCK1, MICALL2, SP100, ANKRD44, LAMA3, EIPR1, PREX1, CNBD1, SPRY4, SNX30, PCNX1, ZNF318, ANXA2P2, TBC1D23, CSGALNACT1, COMMD1, PDGFC, IGSF1, TSSK3,
SLC7A5P2, PPP1R36, FLII, FAM186A, VWC2, BEND4, DGKB, SFMBT1, CPZ, GABRB1, SIRT4, MYSM1, EPB41, ASXL2, ANGEL2, DLX4, ASIC2, KCNA1, EXD2, AFAP1, UBAC2, TUBB7P, TMEM244, RFLNB, ASRGL1,
ABCB9, SETX, BAG4, ADGRV1, EPHA10, ABHD17A, MACF1, ATP10A, CDC42EP4, ADCY2, EIF4E2, SOCS1, STON2, SRP9, ZNF217, ETFDH, FXN, TGDS, GRM1, RUNX3, SORBS1, BCL7C, BTRC, GDPD1, OR2A5,
OXR1, SERF2, EGFL6, DPH6, LOC284632, NFYC, KPNA2, SATB2, FBRS, DMD, TRIM44, SLC35C1, BMP7, FGD4, BAGE, ZNF440, SLC35A1, CTPS1, WDR26, TOP1, KCNIP1, EXD3, SLC46A3, PDE1C, MGMT,
ERO1B, KCNA6, HHAT, COL27A1, NEMP1, LRCH1, DHFR, SLC47A2, IRX1, KLF17, ELAC2, ARHGAP32, CABP1, PCMT1, MZT1, KRAS, TTC9C, BMPER, POLE4, P2RY14, SAE1, CBFA2T3, TENM2, IQGAP2, TBCA,
C1orf115, AHRR, AGER, DGKG, NETO1, CTNNBL1, OR5B12, RUFY4, PUM3, NAT1, ZNF239, SCARA3, CFAP74, TTLL7, CFAP251, PLCXD2, CTBP2, HOMER1, PEPD, OR10P1, ZNF397, ADCY5, PIK3C2A, SPATA20, ADAM29,
NXPE1, PRKCA, ZIC5, TSPAN16, TYW1B, LINC00242, RNF217-AS1, BRD1, ITPRIPL1, ATP13A4, ADAMTS12, DNAH9, CNRIP1, MEIS1, TTLL9, RMST, FRS2, NPHP1, PPP1R16B, MAP9, APLF, C21orf91, RAB3C, LPO, VSTM2L,
MYH14, SLC3A1, NAA15, PDE3A, FAM107B, SNTA1, NYAP2, CCNQP1, PSMD14, RNF13, SNX16, AQP7P1, TMEM202, STK4, CYP27C1, MCCC1, NELL1, POTEH, GFRAL, SCAP, DST, ARHGEF19, PILRA, TPST1, FSTL4,
CTH, NRIP3, FSTL1, DDX31, ATP8A2, CNST, PDIA5, TNFRSF8, MTCL1, ZW10, RBFA, CCDC39, SV2B, C3orf22, SCFD1, FHIT, ZNF14, SLC18A2, ERLEC1, ELANE, FOXL2NB, PEX5, ANK3, ARHGAP8, C11orf86,
ISG20, LOC441204, NPY6RP, DARS1, GJA1, CARMIL1, SFMBT2, TRPM7, ABHD5, LPA, C1orf185, DNAJC19, BBC3, NUTF2, PPP2R2B, MAPK6, PHACTR1, NR3C2, ZBTB4, BMAL2, DUXA, MDGA2, FMOD, PRIM2, VANGL1,
PPID, PLEKHA1, ZNF2, MAST4, EPM2AIP1, DUSP5, KLF14, TSLIG3B, PRSS1, VTCN1, MTMR2, N4BP2, ZNF860, SGIP1, TNS3, DNAJC25, IFT22, PACRG, LHFPL6, NRF1, NR3C1, DYNC1I1, ACSM4, CREBRF, NRXN1,
CDK17, MYH8, MAMDC2, ASB4, OR5T3, MKLN1, NBPF1, CHP1, PDPR, CRISPLD2, XPO1, OR52N4, OXNAD1, SENP5, MRPL3, CMC1, RDH16, TAF3, METTL6, ZNF565, HYDIN, GABBR2, WSCD2, ARHGAP6, KCNT2,
PRSS45P, ATMIN, SOX11, EDNRB, DDR2, DNAH11, RNF19B, ATL2, COX7B2, GSPT1, DGKH, SAMD3, JPH1, GALNTL6, USP50, RFC4, ATP23, VPS13D, QRFPR, SELENOT, MRGPRX1, TFCP2, SLC24A4, NEK11, FRG1,
LRPPRC, CCDC191, GPT2, IL17RC, CYB5A, RAD23B, MSH2, SH3RF3, ZNF320, IVL, MOB3B, VEGFC, LOC344967, ANXA5, UIMC1, DEFB108B, DNMT1, FBXO28, SCLT1, GIMAP7, SYNC, HOOK3, ZNF618, ATOSB, LOC440040,
GRIN2A, SPRY1, PRIM1, FNIP1, SNRNP200, GTF3C3, MICAL3, CBX4, CAND1, CRH, CIMIP5, RBM19, IRX5, NIF3L1, CPAMD8, TEX264, HIF3A, TMED9, AHR, TRIP4, FBXO34, PART1, ANKRD17, ALG8, HTR2A,
UGGT2, ADM, CCL5, SLC19A3, ACHE, IRS1, TNPO1, NR4A2, ITCH, SMARCD2, BEST3, FST, ADGRL3, SCGB1C1, POTEE, CHMP3, PPP2R5C, AFM, GALNT10, SNX14, KCNQ3, TXNRD1, RND3, KDM8, BCL11A,
WWOX, XPA, LOC441666, RNF180, ANKRD55, FUBP3, LRRK1, RAP1GAP2, TRIO, MUC2, MYPOP, LOC727896, CYP20A1, ELP4, TMTC1, FRG2, PPIA, HTN3, STAG3L4, ARMC1, VPS18, PLPPR4, GFRA2, UBE2V1, VAMP4,
NLRP2, QTMAN, MATN3, IL27, PLS1, PPIF, SMYD3, NEU2, CLOCK, AP2A2, OR7A17, TBXAS1, CWC22, ASAH2, VPS35, RNMT, ING3, YBX3, KCNQ1, LIMS1, GRXCR2, CDIN1, C10orf120, MIR1-1HG, FRMD5,
TBC1D12, SLC25A46, CDK6, PGCKA1, MYT1L, CNTNAP2, NDUFAF2, SET, BCAR1, ZNF600, BCAT1, KIAA1549L, LINC00244, RBM27, ZNF483, GRPEL1, ZNF512, NOTCH1, CCDC6, OR51T1, ACTL6A, HS3ST3A1, BBS9, MCOLN2, PAIP2B,
TANGO6, ROR2, PIR, DMPK, A1CF, USP10, ADAM28, CEACAM16, CIMAP2, MYO7B, WASH2P, ANKRD34C, ZNF385D, SH3TC2, NRTN, MAG, GCNT4, DCUN1D2, HMMR, RHOBTB3, STX7, SEMA3A, ZDHHC18, PPP4R3B, LAPTM4B,
HSPB3, ABLIM2, GBA3, SIGLEC5, NFKBIA, PIK3C2G, NPSR1, CCDC69, ZNF678, E2F7, AKAP9, EMC1, CFAP46, GRM7, NLGN4X, ACSL3, ULK4, LOC100128542, SLC22A2, SLC24A5, EPS15, DIS3L, ALPL, RPL32P3, KIF19,
CHRM5, CADM2, KANSL1L, DEAF1, UBP1, SHANK3, SNORD123, AKR1E2, COLEC12, STK39, PLA2G7, MEIS2, OR13C8, PMP22, RAF1, BCO1, KTN1-AS1, HSP90AB2P, CDC27, CEP97, PTHLH, GALNT9, SLC41A2, NR6A1, PDCL3,
HPCAL1, SMG9, FCHSD2, EIF2AK4, CFAP299, CCL26, MTIF3, FXYD4, RPGR, MEMO1, FAM78B, PPBPP2, NOSIP, TENM4, SUZ12, BMERB1, XTBD1, SLCO1B1, NCOA2, C6, CDC14A, IQCF1, RRH, LAMA2, BRINP1,
ANKH, PCMTD1, RNPC3, GLCE, CTNNA3, GRIK1, GLYATL2, ASXL1, ACOT11, TBC1D9, EIF3H, ACYP2, SRRM2, BCL2, ADAM22, AGBL4, RPF2, TBC1D1, CDH4, CLIC5, RSBN1L, STOML3, KLHL3, TMEM267, SLC61A1,
IL24, TRIM16, PLAAT2, MAGI3, GABRA4, RAD17, CNTLN, ARFGEF2, SALL4, CPEB4, MAP3K10, HS3ST4, SIX1, GPHB5, FCER2, KCNJ6, PMF1, ALG5, KAT6A, NUP160, CCNA1, ALB, LOC145474, FAM13A, TFRC,
RGS5, TMEM181, MIXL1, SEMA4F, NACA2, SLC47A1, PTP4A2, CDC25C, SLC29A1, STK10, SRBD1, PCNX2, CEP57, RAD54B, SPINK7, ANKRD1, PLEKHM3, FBXL13, ZDHHC11, LY86, VCL, EXOC5, WNT5A, NR4A3, CDH1,
GP6, SREK1IP1, TRPM1, MAP3K20, STC1, PPM1B, FHAD1, ACVR1B, GARS1, PTPRU, THSD7A, PLCL1, CDK13, CACNA2D3, ATP6V1H, PPDPFL, INTS13, CDC73, MILR1, SYT12, FER, TBX3, GNB2, SH3BP4, FRMD1,
ZNF717, ALDH2, SEC14L1, ZNF124, TIAM1, TTC7A, CAPZB, CDK5RAP2, MERTK, CTR9, HTRA3, GATB, GPRC5B, ZNF780A, ERCC1, CAMKMT, EZR, PKHD1, DTNB, MAL2, RBPMS, KIF21B, SLC30A4, FYB1, ZBTB8B,
RAPGEF1, FAM131C, HOXC13, CNOT11, BAIAP2, CHD7, IL40, SPTLC1, HOMER3, GCH1, ZZEF1, VPS54, PITPNM3, CCL20, SFTA1P, FAM89A, MAP3K13, ZNF804B, NMUR2, TMEM41B, TASP1, TLX3, TUSC3, TNFSF4, JRK,
EPB41L4A-AS1, APRG1, NEDD9, INHBC, ZNF106, TVP23A, NPHP3-AS1, OR2L13, ONECUT3, BRD10, SNHG20, NRG3, SCN2A, SENP1, AFP, RMDN2, BICD1, ENDOD1, DNAH7, RORB, TBX22, ACKR2, HDAC9, PTPRJ, BUB1,
CHCHD5, TRPC5, PPFIBP1, INO80, ERMN, UBAP2, BMP8B, TAF1C, YWHAE, PTPRT, ZNF503, SGO1, CDKAL1, PTAFR, AVEN, ZBTB20, LCN2, MYO1D, HSPA4L, OTOP3, C7, FAF1, SLC25A23, PCBP3, ZFYVE27,
CCDC110, PEAK1, ZSCAN2, C8B, FEM1C, MTX2, GAPVD1, TBC1D5, TBX5, KCMF1, DNAH3, STXBP4, PHF2, CTDSPL2, UFM1, NAV1, GATAD2A, SON, ADIPOQ, TGFB2, INO80E, SLC8A3, CERKL, CES4A, PLCB4,
DIO3, MYL10, RAD54L2, PTPRN2, ZNF697, LHX1, SLC44A5, FAM184B, NTPCR, SLC22A8, NTRK3, ZAP70, ZCCHC7, NPS, REV1, RYR2, EYA2, ZBTB21, MSX2, SYT10, HINT1, FGGY, NDEL1, SMAD5-AS1, UBE2R2,
SRI, PDCD6, GFI1B, ROCK1, ERC1, DEGS2, ALKBH6, NLRC5, TACSTD2, DOCK9, SNAP91, METTL21A, GRIK3, DCAF1, TTLL11, CCNT2, E2F1, PDXDC2P-NPIPB14P, SP3, TDRKH, C4orf50, ABCA11P, TBC1D19, METTL15, SLC40A1,
EREG, ATG101, DUSP29, PABPC1P2, ZNF300, ZNF180, FN1, EYA4, ART3, LOC285627, KIF3A, SYCP1, C1D, EPM2A, ABL1, SLAMF7, COX5A, SCRN1, ANKUB1, CIMIP1, IL17A, SLCO3A1, LINC00589, SUCLA2, HIGD1A,
ZNF254, UNC13A, ZNF704, MLH1, SNTG1, TIPE3, VDR, RASGEF1A, SLC15A4, SUCLG1, MSN, HEATR5A, FAT3, ARSG, SNTG2, DHX32, SERPINI1, TAOK3, FBN1, GOLT1B, PRR14L, ZFP2, PRICKLE1, SBNO2, USP47,
STAG1, JAZF1, ABCA15P, RGS6, E2F6, TMEM87A, LRRC10, LMTK2, COL6A3, CPPED1, ANKRD36B, KLF12, TNIK, WWC1, STC2, CPT1A, MNAT1, FKBP6, ESYT3, NCKAP5, MROH2B, NCAPG, NPAP1, LIN9, MDN1,
MBOAT1, CLEC4E, MYO10, ACOX3, HTT, CFAP44, KIAA0232, VKORC1, PM20D1, GFRA1, DCDC2, HHIPL2, GLS, NCK2, MAP3K9, RAMP1, TSPAN8, RSRC1, PPP2R3A, NSL1, OTUD7A, BST2, COMMD10, AMIGO2, PPP1R17,
DLGAP1, ADGRE4P, TNFRSF10D, HNF1A-AS1, CHRNA5, BMPR2, MIB1, FBXW7, CCDC59, NDUFB4, ZNF423, GUCA2B, HRH4, LRRC74A, CCNB2, EFEMP1, RAPGEF4, STK24, BAZ1B, TTC8, OR2A25, BFSP2, TLK2, KIF15, RGS22,
EMX2, SGCD, CES1, UNC5B, IRS2, MSRB3, FAM117B, PDE10A, MYO3A, PTK2, MAML2, LYST, HMGCLL1, CCDC126, PGBD5, PTBP3, ZNF354B, CMTM8, KCNMB2, MOXD1, SLCO5A1, AK3, SPATA1, WFIKKN2, SHOC1,
ACVR1, LINC00174, SULF1, TMEM117, CABLES1, HHIP, GGT3P, AHCTF1, ATP6V0A1, RGS7BP, HLA-DRA, SARAF, PSG3, RAN, PCGF5, CLK4, RAD18, SLC2A9, OTUD7B, ARSJ, LRIG1, SFN, THBS2, GPR149, NKAIN2,
MARCO, GK5, PHTF2, VWF, ANLN, NSMCE2, ZNF846, FOXP1, ST6GALNAC2, SDHAP2, SLC25A42, CHCHD6, NDUFAB1, DRC11, ARL4A, SACK1D, TIMM17A, AZGP1, AZIN2, CHST11, KCNA10, CASK, AOPEP, OSBPL5, CDK14,
ZNF428, ANXA2P3, THAP6, PSG2, CFAP52, STXBP6, SEC22A, CACNA2D1, LRFN1, RFX7, FAM41C, RILPL1, CYSTM1, FER1L6, IL1R1, DDX11, SEMA3E, NUDT22, PAIP2, LINC01588, TADA2A, DTNA, MIDEAS, VAV1, XRN1,
LCP1, DEUP1, SLMAP, DNAI3, CCDC112, C9orf153, ORC3, APC, SCN8A, EHF, GCN1, KHDRBS1, HNMT, MAEA, INSYN1, GRM8, C8orf34, OR9A4, CCDC40, AKAP12, DISP1, ABCA12, SGTA, SLC7A11, MSMO1,
VPS8, KSR1, CLSTN2, GOLGB1, CLTB, PPP2R2A, SMCO2, TNFSF15, SEC24D, FAM169A, SLC4A1AP, MYADM, KLF7, SSPOP, DUSP1, DEFB123, CALM1, ATP11B, ATP5MC2, DAP, HEATR5B, CCDC88A, PIGK, MZF1, NUDT7,
WNT7A, CERCAM, HERC4, ARHGAP26, GALM, MYH13, ETS2, MMP28, SLC25A12, CBLC, FLJ42393, HMHB1, ACSF2, OSBP, HMOX2, LYPD6B, PLEKHA5, NAA16, SPG7, MYO7A, SLC30A5, MIR3667HG, SLC35B4, ANKIB1, FGFBP1,
GNB5, SNAPC1, TANC1, NCAPG2, CBFA2T2, OBI1, ERCC5, BBS7, CALM2, OR12D2, PLEKHG4B, SOCS2, RELL1, SNX29, CLTA, ZNF112, WWP2, MSX1, NBPF22P, KC6, ENTREP2, TMC1, STX1A, PPM1H, EIF2AK1,
E2F3, SERPINA12, PRCC, GATA4, OR5F1, SHANK2, ADSS2, TMEM121, ITK, LINC02915, OBP2A, PARP11, ERCC4, PDZRN4, AGRP, CACNA2D2, INTS9, TYR, CDC42BPA, HLA-F, HSDL2, GPATCH2, LRRN1, KITLG, STX16,
HS6ST3, SYNPR, SPATA3, LYPD3, ZNF555, GYG1, CCSER1, UBQLNL, GNE, CTTN, SMAD1, ARB2A, EXOC6B, NCAM2, SEZ6L, HERC1, CYP2J2, NDST4, AGMO, NBEAP1, ZNF804A, OR1E1, LEO1, HAUS2, ANKLE2,
MAP1LC3B2, SPAG16, C5orf52, FZD3, LRIF1, NEK7, RAB42, LINC01553, MUC17, CAMK1D, TMEM92, FOXK2, PHACTR3, HPSE2, PRKCQ, RFXAP, SYN3, TPK1, ATP1B1, MIX23, NOP14, GALNT3, CSRP3, CELF2, SLC27A6,
ARHGEF7, CCL8, TMEM132C, LMO1, CMTR2, CARD11, MYCBP, KPNA4, TAFA1, AGXT2, SLC2A2, PRPF6, L3MBTL4, HCN1, ABCA5, SLC17A6, ZNF33A, ARHGAP35, XKR4, LINC00469, ZCCHC2, NMS, C9orf40, CD200R1, IMMP1L,
TLE4, GOLGA8DP, CYP2A6, REG1B, CCDC88C, SUPT20H, ADAM30, RGMB, PKNOX2, KIR3DP1, STYX, DLG2, RGL1, ELOVL7, SPMIP10, HCFC2, CORO2A, PEF1, MSL1, ATP8A1, AGAP1, CDC20B, SESN1, SRPK1, PTPN4,
CDK9, PDIA6, FAN1, CNR2, USP24, PRSS12, HIF1A, LOC285768, PKHD1L1, EPB41L2, GREB1L, CEPT1, CCDC148, IGSF11, GABRA2, FOXL1, TMEM270, PREX2, ADAMTS18, MRPS28, COPS7B, ZNF782, PRUNE2, DMBX1, HEG1,
IPO13, WDR20, CCDC125, LYPD6, OR1L4, SECISBP2, RNF146, LSM5, PCSK5, MBTPS2, CACNA1I, AIG1, PHLPP2, DKFZP434J0226, CYP4F30P, LRRC55, SPTLC2, ZNF221, WHRN, MEF2B, LPAL2, RUNX2, EHBP1, COPG2, LAMA1,
PLPP1, SLC2A14, MTUS1, NIFK, OR10G3, EPS15L1, CPSF2, CSF1R, OSBPL6, BASP1, CNTN4, NFATC2, ZNF90, SETD3, C2, USP25, CAPN11, MVB12A, HAVCR2, EIF3L, SSBP2, CDAN1, CRYBG3, SEC62, OR1I1,
RSPRY1, KHDRBS3, ASCC3, ALX4, INVS, IL6ST, GJC1, FHL2, ECPAS, PPP2R5E, CD33, VAPA, EXTL3, CAPRIN2, NENF, AFF2, GRK5, CHFR, SGK1, COP1, LOC220729, WDR47, CERS6, SVEP1, KMT2C,
GRIA2, TF, CACNB4, GRAMD1A, HELQ, TACC1, GABRB2, YBX1, GRIP1, ANKRA2, MANBAL, PPP3CC, KLF2, LRTM2, ARID1A, FASTKD1, FAM53B, CNTN5, RNASET2, CASC2, A2ML1, ANKRD33, ARHGAP22, PLXNA4, DLGAP5,
VCAN, EYA3, PDE4D, ARF3, PTPN12, TPP2, SLC2A1, PSD3, F2R, KIRREL1, ACOT12, NAT2, CYP4F11, EPSTI1, TMEM131, CNOT10, ERG, BARHL2, AGL, CD82, RASA1, CHD9, STXBP5L, HEMK1, BEND6,
PLLP, LPP, COG3, ACOT13, REEP5, VTI1A, DOCK8, PECAM1, NPR3, PRMT3, XPNPEP1, DAB2IP, RNF130, PCDH9, TPGS2, HPR, ANKRD11, PCIF1, GLI3, CHD6, FAM114A2, ZNF732, IQCK, CYP4F29P, SLC30A10

Gene list: TCF4-23295773-U87-HUMAN
Study: PMID:23295773
